# clcn4

Organism: Homo sapiens
Source: Harmonizome dataset GeneRIF Biological Term Annotations
Set type: biological term
Association: gene-biological term associations from literature-supported statements describing functions of genes
Measurement: association by literature curation

chloride channel, voltage-sensitive 4. The CLCN family of voltage-dependent chloride channel genes comprises nine members (CLCN1-7, Ka and Kb) which demonstrate quite diverse functional characteristics while sharing significant sequence homology. Chloride channel 4 has an evolutionary conserved CpG island and is conserved in both mouse and hamster. This gene is mapped in close proximity to APXL (Apical protein Xenopus laevis-like) and OA1 (Ocular albinism type I), which are both located on the human X chromosome at band p22.3. The physiological role of chloride channel 4 remains unknown but may contribute to the pathogenesis of neuronal disorders. Alternate splicing results in two transcript variants that encode different proteins. [provided by RefSeq, Mar 2012] (NCBI Entrez Gene Database, 1183)

Genes (3):
ARHGEF5, CLCN4, KCNH5
